Organism: Homo sapiens
Source: DSigDB
Evidence: text mining of abstracts

Genes named with it (57):
- NOC2L (NOC2 like nucleolar associated transcriptional repressor): PMID 24644098, 21207586, 20486222, 24160553, 23758222
- ACHE (acetylcholinesterase (Yt blood group)): PMID 20812738, 23149565, 23570522, 22468008, 22945561, 22107832
- DSC2 (desmocollin 2): PMID 23821553, 21590919, 23618287, 20352817, 23963777, 22530302
- PLXNA3 (plexin A3): PMID 22072227, 21420143, 20441935, 21158696, 22760669, 25021782
- GINS1 (GINS complex subunit 1): PMID 21715259, 21843623, 23628332, 24396251, 24917384
- BCL2 (BCL2 apoptosis regulator): PMID 21382959, 21472305, 20538032, 23837445, 21234328, 21134410
- PRSS3 (serine protease 3): PMID 21608526, 20654578, 23996390, 20960129, 24121251, 21125262
- OPTN (optineurin): PMID 20150224, 19541726, 21078494, 21236329, 21236329, 23790863
- DDR2 (discoidin domain receptor tyrosine kinase 2): PMID 21995833, 24497711, 24497711, 24497711, 22273151
- GLI2 (GLI family zinc finger 2): PMID 22224279, 20623600, 21213354, 23819642, 24093108
- IRF6 (interferon regulatory factor 6): PMID 21428716, 24607168, 23631491, 22083995, 20673058, 24720857
- CBX8 (chromobox 8): PMID 22474512, 23422227, 23350280, 23645467, 19757478
- G6PC1 (glucose-6-phosphatase catalytic subunit 1): PMID 23770343, 21969798, 22290526, 22975503, 20734144, 24993916
- VCAM1 (vascular cell adhesion molecule 1): PMID 20623600, 21213354, 21213354, 21767632, 21767632
- BBS9 (Bardet-Biedl syndrome 9): PMID 20175921, 23747322, 24206703, 21796929, 21824450, 22239615
- ATP1B1 (ATPase Na+/K+ transporting subunit beta 1): PMID 24659698, 23936451, 23007388, 23007388, 20711371
- HSD11B1 (hydroxysteroid 11-beta dehydrogenase 1): PMID 20068014, 23408779, 21771409, 20668579, 21479350
- TYR (tyrosinase): PMID 23469127, 20213835, 23035451, 22771439, 21597199, 20887553
- TNF (tumor necrosis factor): PMID 24772949, 23970974, 24342779, 24273846, 24273846, 25077538
- TNPO1 (transportin 1): PMID 21411381, 20452295, 20969995, 22484836, 23343136
- KSR1 (kinase suppressor of ras 1): PMID 21959814, 24191314, 21036573, 24378352, 20561826
- REXO1L1P (REXO1 like 1, pseudogene): PMID 23186106, 22983656, 22290526, 22975503, 22862950
- THM (thymoma): PMID 21810554, 19957292, 23759536, 24632126, 24064786, 21920577
- IL6 (interleukin 6): PMID 24772949, 23970974, 22375399, 22735499, 21078494, 22083995
- CASP3 (caspase 3): PMID 24579826, 21600262, 24051023, 24467376, 20150224, 24992193
- GTF2A1L (general transcription factor IIA subunit 1 like): PMID 24228758, 19918821, 23245267, 20214390, 23434701, 22218338
- GPX1 (glutathione peroxidase 1): PMID 20529963, 23500625, 21303261, 21867456, 21074979, 23186106
- TRAPPC9 (trafficking protein particle complex subunit 9): PMID 19925833, 21078521, 22619952, 23009983, 20850520, 20329549
- ISYNA1 (inositol-3-phosphate synthase 1): PMID 21461152, 24184733, 22735499, 24569177, 21251970, 21612369
- LDHA (lactate dehydrogenase A): PMID 22982392, 21288335, 22506577, 21867456, 21988428, 20236833
- HSD17B4 (hydroxysteroid 17-beta dehydrogenase 4): PMID 22285917, 23759536, 23376522, 23026162, 23534227, 23994821
- TBX1 (T-box transcription factor 1): PMID 23769305, 21590919, 23035469, 20126764, 23618287, 20352817
- GCK (glucokinase): PMID 21271042, 21291947, 21969798, 22290526, 22975503, 20734144
- CYCS (cytochrome c, somatic): PMID 22416652, 23437193, 21134410, 20529963, 24995928, 20600805
- GPSM3 (G protein signaling modulator 3): PMID 24533662, 24345608, 20044117, 22900494, 23274474, 22071373
- SLC7A1 (solute carrier family 7 member 1): PMID 23840671, 22084720, 21494204, 22624184, 23833517, 23798888
- TP53 (tumor protein p53): PMID 21382959, 21029772, 23837445, 24992193, 19541726, 20040371
- PMP2 (peripheral myelin protein 2): PMID 24177879, 21506144, 21766123, 20186863, 21443240, 23606332
- LYZ (lysozyme): PMID 23236849, 24194951, 20329549, 24636984, 22949721, 21338815
- MTOR (mechanistic target of rapamycin kinase): PMID 21985404, 21995833, 23993503, 20645814, 24235867, 22474512
- CDT1 (chromatin licensing and DNA replication factor 1): PMID 24900570, 20393003, 20393003, 23777360, 23777360, 20645919
- PGP (phosphoglycolate phosphatase): PMID 24051023, 20150224, 23837445, 19541726, 24067067, 20045455
- MPO (myeloperoxidase): PMID 24342779, 22841068, 25050310, 21505007, 23311341, 23311341
- PTGS1 (prostaglandin-endoperoxide synthase 1): PMID 24014914, 20837112, 22674731, 24412551, 20379952
- INS (insulin): PMID 24607106, 23433053, 24617737, 23770343, 22820245, 21544041
- XDH (xanthine dehydrogenase): PMID 25098272, 21870938, 20553185, 24801403, 20829009, 21787689
- NR4A3 (nuclear receptor subfamily 4 group A member 3): PMID 20694238, 20800529, 23333690, 24956767, 21416099
- AATF (apoptosis antagonizing transcription factor): PMID 20830698, 21615017, 20600681, 20600681, 24811822, 24811822
- GSTK1 (glutathione S-transferase kappa 1): PMID 21656129, 23500625, 23104734, 24677736, 20096342
- SLC25A16 (solute carrier family 25 member 16): PMID 22428570, 21107861, 22326277, 21741409, 23124106
- ATP8A2 (ATPase phospholipid transporting 8A2): PMID 22617550, 22872137, 24659698, 23007388, 23612423, 23628234
- ALB (albumin): PMID 20704360, 20385704, 20556526, 21074979, 22132859, 22421378
- ABCA1 (ATP binding cassette subfamily A member 1): PMID 24184733, 20040371, 22083995, 24720857, 21767632
- ACKR5 (atypical chemokine receptor 5): PMID 24501011, 23964958, 23802623, 24116563, 21780589, 24654701
- PHETA1 (PH domain containing endocytic trafficking adaptor 1): PMID 24684169, 23532873, 23231942, 20586067, 23202943, 20654578
- CYLD (CYLD lysine 63 deubiquitinase): PMID 21050906, 20798860, 23683038, 25017427, 19918821, 20214390
- LCN1 (lipocalin 1): PMID 23649192, 20033890, 22096990, 22264235, 22224279, 22247843

Compound: CHLOROFORM
